Wnt Signaling Pathway WP1349
Danio rerio, FishEnrichr library WikiPathways 2018

Set type: genes taking part in a curated pathway

Genes (51):
wnt11 prkcda dvl3 axin1 ccnd2a jun wnt2ba wnt7aa wnt1 ldlra dvl1b prkcha apc ctnnb1 wnt2bb prkci fzd10 wnt3 wnt6b wnt7bb prkcbb wnt10b rhoab dvl2 fzd9b
ccnd1 wnt3a gsk3ba prkcz wnt5b prkcea mapk10 prkcg fzd3a lef1 wnt10a pafah1b1b mapk9 wnt5a ppp2r5cb zgc:153713 prkcq ppp2r5eb fzd5 wnt16 rac1a fosl1a csnk1da fbxw2 prkd1
fzd2
